Organism: Homo sapiens
Source: Human Phenotype Ontology gene annotations

Genes with this phenotype in their diseases (2):
- HNRNPR (heterogeneous nuclear ribonucleoprotein R): neurodevelopmental disorder with dysmorphic facies and skeletal and brain abnormalities (OMIM:620073, 2/4)
- ZRSR2 (zinc finger CCCH-type, RNA binding motif and serine/arginine rich 2): orofaciodigital syndrome 21 (OMIM:301132, 1/7)

Phenotype: Clinodactyly of the 2nd toe
Bending or curvature of a second toe in the tibial direction (i.e., towards the big toe).
Identifier: HP:0005824
Synonyms: Clinodactyly of second toes
Parent terms: is a Toe clinodactyly; is a Deviation of the 2nd toe
